# response to transforming growth factor beta

Organism: Gallus gallus
Source: Gene Ontology annotations
Aspect: biological process
Evidence codes: IEA electronic annotation

Any process that results in a change in state or activity of a cell or an organism (in terms of movement, secretion, enzyme production, gene expression, etc.) as a result of a transforming growth factor beta stimulus.

Genes annotated directly (3):
- MXRA5 (matrix remodeling associated 5): involved in, IEA
- RUNX3 (runt related transcription factor 3): involved in, IEA
- ZFHX3 (zinc finger homeobox 3): involved in, IEA

Further genes annotated to more specific terms (59):
SMAD4, SOX9, LOC769000, LOC121108244, APPL2, PXN, SMAD5, ZYX, HYAL2, FSHB, ACVRL1, ANKRD1, WFIKKN1, NR3C1, ZMIZ1, COL1A2, WWOX, TGFB2, TGFBR1, SMAD9, FERMT2, SOX5, WFIKKN2, PTPRK, PDCD5,
DAB2, SOX6, NFKBIZ, MSTN, TGFB3, TGFBR2, GCNT2, RGCC, ATVR1, CCN3, DUSP22, FOS, ZFP36L2, GDF11, WNT2, ADAM9, MAP3K7, SFRP1, SMAD2, PDE3A, NLK, CRKL, ITGB5, SMAD3, TGFB1,
SIRT1, CLDN5, CDH5, SRC, MEF2C, BMPR1A, JUN, ZFYVE9, STAT3

Identifier: GO:0071559
Synonyms: response to TGF-beta stimulus; response to TGFbeta stimulus; response to transforming growth factor beta stimulus
Parent terms: is a response to growth factor
Child terms with annotated genes: cellular response to transforming growth factor beta stimulus (59)
